mannan polymerase complex
Candida albicans SC5314, Gene Ontology annotations

A protein complex with alpha-(1->6)-mannosyltransferase activity, located in the cis Golgi membrane; adds mannan to N-linked glycans on proteins.

Identifier: GO:0000136
Synonyms: alpha-1,6-mannosyltransferase complex
Parent terms: is a mannosyltransferase complex; is a membrane protein complex; part of Golgi cis cisterna; part of Golgi membrane
Child terms with annotated genes: mannan polymerase II complex (2)
Aspect: cellular component
Evidence codes: IBA biological aspect of ancestor

Genes annotated directly: part of, IBA (7):
- HOC1 (alpha-1,6-mannosyltransferase)
- MNN11 (alpha-1,6-mannosyltransferase)
- ANP1 (Anp1p)
- MNN9 (mannosyltransferase complex subunit)
- CAALFM_C602940CA (uncharacterized protein)
- OCH1 (Och1p)
- VAN1 (Van1p)
